# AP2S1

Organism: Homo sapiens
Source: Harmonizome dataset Pathway Commons Protein-Protein Interactions
Set type: interacting protein
Association: protein-protein associations from low-throughput or high-throughput protein-protein interaction data
Measurement: association by data aggregation

adaptor-related protein complex 2, sigma 1 subunit. One of two major clathrin-associated adaptor complexes, AP-2, is a heterotetramer which is associated with the plasma membrane. This complex is composed of two large chains, a medium chain, and a small chain. This gene encodes the small chain of this complex. Alternative splicing results in multiple transcript variants. [provided by RefSeq, Jul 2014] (NCBI Entrez Gene Database, 1175)

Genes (788):
AAK1, AARS1, ABCE1, ABLIM1, ABLIM3, ACAT1, ACO2, ACP1, ACSM3, ACTC1, ACTG1, ACTG2, ACTN1, ACTN4, ACTR2, ACTR3, ADAMTSL4, AFDN, AGFG1, AHNAK, AIMP2, AK2, AKR7A2, ALDH18A1, ALDOA,
ALYREF, ANKHD1, ANKRD17, ANO5, ANP32B, ANXA1, ANXA2, ANXA6, AP1B1, AP1G1, AP2A1, AP2A2, AP2B1, AP2M1, APOB, APOE, APRT, ARAP1, ARCN1, ARF1, ARF5, ARL2, ARMC8, ARPC1A, ARPC2,
ARPC3, ARPC4, ARPC5, ASNS, ATAD3A, ATP2A2, ATP2B4, ATP5F1A, ATP5F1B, ATP5F1C, ATP5ME, ATP5PO, ATXN2L, BAIAP2, BCLAF1, BCR, BLVRB, BMP2K, BOLA2, BUB3, BYSL, CACYBP, CAD, CAMK2D, CANX,
CAPN1, CAPNS1, CAPRIN1, CAPZA1, CAPZB, CBL, CBLB, CBR1, CBX3, CCAR1, CCM2L, CCT2, CCT3, CCT4, CCT5, CCT6A, CCT7, CCT8, CD2AP, CD59, CDH1, CDH3, CDK1, CFL1, CFL2,
CHCHD3, CHD4, CHMP2A, CHMP4B, CIRBP, CLIC1, CLTA, CLTC, CNBP, CNOT1, COASY, COL17A1, COPA, CORO1B, CORO1C, CPSF7, CRIPTO, CRK, CSE1L, CSNK1A1, CSNK1A1L, CSNK2B, CSTA, CTNNA1, CTNNA2,
CTNNB1, CTNND1, CTSD, CTSH, CTTN, CYCS, DAPK3, DARS1, DAZAP1, DBN1, DBR1, DDOST, DDX1, DDX17, DDX18, DDX21, DDX39B, DDX3X, DDX42, DDX5, DDX6, DECR1, DHX15, DHX16, DHX30,
DHX9, DIAPH1, DIMT1, DLD, DLST, DNAJA2, DNAJC7, DNAL4, DNM1, DNM2, DNM3, DNMT1, DRG1, DST, DUT, DYNC1H1, DYNLL1, EBNA1BP2, EDC4, EEF1A1, EEF1B2, EEF1D, EEF1E1, EEF1G, EEF2,
EFTUD2, EGFR, EIF2S1, EIF3A, EIF3B, EIF3C, EIF3D, EIF3E, EIF3I, EIF3K, EIF3L, EIF4A1, EIF4A3, EIF4E, EIF4G1, EIF4G2, EIF4H, EIF6, ELAVL1, EMD, ENO1, EPHA2, EPN1, EPPK1, EPRS1,
EPS15, EPS15L1, ERBB2, ERLIN1, ESD, ESYT1, ETF1, FARSB, FASN, FBL, FCHO2, FERMT3, FKBP4, FLII, FLNA, FLNB, FLNC, FLOT1, FSCN1, FUBP1, FUBP3, FUS, FZD2, FZD5, G3BP1,
GALK1, GANAB, GAPDH, GART, GLRX3, GMFB, GMPS, GNAI3, GNB1, GNB1L, GOLGA7, GP1BB, GRB2, GRIA1, GRIA2, GRIA3, GRIA4, GRIP1, GRIP2, GRWD1, GSN, GSTK1, GSTM1, GSTM3, GSTP1,
GSTT1, GTF2B, GTPBP4, H1-10, H1-4, H1-5, H2AC1, H2AC19, H2BC11, H2BC13, H2BC9, H3-4, H3C2, H4C6, HADHB, HBA2, HBE1, HBG1, HBG2, HBZ, HEATR1, HIP1, HIP1R, HK2, HLA-A,
HMGA1, HMGB1, HMGB2, HNF4A, HNRNPA0, HNRNPA1, HNRNPA2B1, HNRNPA3, HNRNPAB, HNRNPC, HNRNPD, HNRNPDL, HNRNPF, HNRNPH1, HNRNPH2, HNRNPH3, HNRNPK, HNRNPL, HNRNPM, HNRNPR, HNRNPU, HP1BP3, HSD17B10, HSP90AA1, HSP90AB1,
HSPA1B, HSPA1L, HSPA2, HSPA5, HSPA8, HSPA9, HSPB1, HSPD1, HSPE1, HTRA1, IARS1, IGF2BP1, IGF2BP2, IGF2R, IGHG1, ILF2, ILF3, IMMT, IMPDH2, INPPL1, IPO5, IPO7, IQGAP1, IST1, ITGA4,
ITGA5, ITGB1, ITGB4, ITPR3, ITSN2, KHK, KHSRP, KIDINS220, KIF2C, KPNA2, KPNB1, KRT1, KRT10, KRT16, KRT17, KRT18, KRT19, KRT2, KRT33A, KRT36, KRT6A, KRT7, KRT8, KRT9, LARP1,
LARS1, LDHA, LDHB, LGALS1, LIMA1, LMNA, LMNB1, LMO7, LONP1, LRPPRC, LRRC59, LRRFIP2, LSM3, LUC7L2, LUZP1, LYPLA1, LYPLA2, MACF1, MACROD1, MACROH2A1, MAP4, MAPRE1, MARS1, MASP1, MATR3,
MBNL1, MCCC2, MCM2, MCM3, MCM4, MCM5, MCM6, MCM7, MDH2, MDN1, MEA1, MEMO1, MET, MIF, MPRIP, MRPL19, MRPL43, MRPS23, MRTO4, MSI2, MSN, MTHFD1, MTREX, MYBBP1A, MYH10,
MYH14, MYH9, MYL12A, MYL12B, MYL4, MYL6, MYO18A, MYO1A, MYO1B, MYO1C, MYO3B, MYO6, NAA15, NAA38, NACA, NAPA, NAT10, NDUFA2, NDUFS1, NDUFS3, NECAP2, NELL1, NEXN, NONO, NPM1,
NQO1, NSUN2, NTPCR, NUCLEOLIN, NUDC, NUDT21, NUMB, NUP155, NUP188, NUP205, NUP210, NUP214, NUP93, PABPC1, PABPC4, PAFAH1B3, PAICS, PAK5, PARP1, PAWR, PCBP1, PCBP2, PCM1, PCMT1, PDCD10,
PDCD6, PDCD6IP, PDHA1, PDLIM7, PES1, PFDN2, PFKL, PFKP, PFN1, PGAM5, PHB1, PHB2, PHF5A, PHGDH, PHLDA1, PI4KA, PICALM, PICK1, PIK3R2, PIN1, PKM, PLEC, PLS3, PMVK, PNP,
POLQ, PPA1, PPIA, PPID, PPIH, PPIL1, PPP1CA, PPP1CB, PPP1R12A, PPP1R9B, PPP2CA, PPP2R1A, PPP3CA, PPP6R3, PPT1, PRDX1, PRDX2, PRDX3, PRDX6, PRKDC, PRMT5, PRPF3, PRRC2C, PSMA1, PSMA3,
PSMA4, PSMA5, PSMA6, PSMA7, PSMB1, PSMB2, PSMB6, PSMC5, PSMC6, PSMD11, PSMD12, PSMD13, PSMD2, PSMD3, PSMD9, PSME3, PTBP1, PTGES3, PTPN11, PTPN23, PTPRD, PTPRF, PUM1, PYCR1, PYCR2,
QARS, QKI, RAB10, RAB25, RAB35, RAB5C, RAC1, RAC2, RACGAP1, RACK1, RAI14, RALY, RAN, RANBP1, RAP1B, RAP2B, RARS1, RAVER1, RBBP7, RBM14, RBM25, RBM3, RBM4, RBMX, RCC1,
RCC2, REPS1, RFC4, RNF11, ROR1, ROR2, RPA1, RPL10, RPL10A, RPL11, RPL12, RPL13, RPL13A, RPL14, RPL15, RPL17, RPL18, RPL18A, RPL19, RPL21, RPL22, RPL23, RPL23A, RPL24, RPL26,
RPL27, RPL27A, RPL28, RPL3, RPL30, RPL31, RPL35, RPL35A, RPL36, RPL38, RPL4, RPL5, RPL6, RPL7, RPL7A, RPL8, RPLP0, RPLP2, RPN1, RPS10, RPS11, RPS13, RPS14, RPS15, RPS15A,
RPS16, RPS18, RPS19, RPS2, RPS20, RPS21, RPS23, RPS24, RPS25, RPS26, RPS26P11, RPS27, RPS28, RPS3, RPS3A, RPS4X, RPS5, RPS6, RPS7, RPS8, RPS9, RPSA, RSL1D1, RUVBL1, RUVBL2,
S100A6, S100A7, S100A8, SAFB2, SAR1B, SARS1, SART3, SCAP, SCIN, SCRIB, SDCBP, SDHA, SDHB, SEC24C, SEC31A, SEC61B, SEPTIN11, SEPTIN7, SERAC1, SERPINB4, SERPINH1, SF1, SF3B3, SFN, SFPQ,
SGPL1, SHC1, SHMT2, SLC25A3, SLC25A4, SLC25A5, SLC2A1, SLC3A2, SLC7A5, SLIRP, SMARCA5, SMCHD1, SMU1, SNAP29, SND1, SNRNP200, SNRNP70, SNRPA1, SNRPD1, SNRPD2, SNRPD3, SNRPF, SNU13, SNX3, SOS1,
SPECC1, SPECC1L, SPRR1A, SPTAN1, SPTBN1, SRI, SRM, SRP14, SRP9, SRSF1, SRSF10, SRSF6, SRSF9, SSBP1, SSRP1, STAT5B, STIP1, STMN1, STOM, STON2, STRAP, SUSD1, SVIL, SYK, SYNCRIP,
SYNPO, TAGLN2, TALDO1, TAOK2, TARDBP, TARS1, TBC1D15, TCERG1, TCP1, TFAM, TFAP2A, TFRC, THOC2, THRAP3, TIA1, TIAL1, TLN1, TMOD3, TMPO, TNPO1, TOMM34, TOP1, TOP2A, TPM1, TPM2,
TPR, TRAF2, TRAP1, TRAPPC3, TRIM28, TTC9C, TTLL12, TUBA1B, TUBA4A, TUBB, TUBB3, TUBB4B, TUBB6, TUFM, TXN, TYMS, U2AF2, UACA, UBAP2L, UBB, UBC, UBE2M, UBE2N, UBE2NL, UBL5,
UBR4, UCK2, UGDH, UPF1, UTP18, VAMP8, VAPA, VARS1, VASP, VAV2, VAV3, VCAM1, VCL, VCP, VDAC1, VDAC2, VIM, VPS13A, VPS35, VTA1, WDR1, WDR36, WNT5A, XPO1, XPO5,
XRCC5, XRCC6, XRN2, YARS1, YBX1, YES1, YTHDF1, YTHDF2, YWHAB, YWHAE, YWHAG, YWHAZ, ZYX

Link: http://www.ncbi.nlm.nih.gov/gene/1175
